Organism: Homo sapiens
Source: Harmonizome dataset Pathway Commons Protein-Protein Interactions
Set type: interacting protein
Association: protein-protein associations from low-throughput or high-throughput protein-protein interaction data
Measurement: association by data aggregation

Genes (9):
- RIOK2 (RIO kinase 2)
- RPS3 (ribosomal protein S3)
- PRPF6 (pre-mRNA processing factor 6)
- XPO1 (exportin 1)
- ELAVL1 (ELAV like RNA binding protein 1)
- NOB1 (NIN1 (RPN12) binding protein 1 homolog)
- AMPH (amphiphysin)
- UBC (ubiquitin C)
- HNF4A (hepatocyte nuclear factor 4 alpha)

Gene list: TXNL4B
thioredoxin-like 4B.  (NCBI Entrez Gene Database, 54957)
Link: http://www.ncbi.nlm.nih.gov/gene/54957
